Organism: Drosophila melanogaster
Source: Alliance of Genome Resources disease annotations
Evidence codes: IEA electronic annotation

Associated genes (1):
- Aptx (aprataxin): implicated, CEA (P{KK108374}unspecified) PMID:37476399 | implicated via orthology, IEA based on APTX (Hsa)

Disease: early-onset ataxia with oculomotor apraxia and hypoalbuminemia
An autosomal recessive cerebellar ataxia that is characterized by progressive cerebellar ataxia including oculomotor apraxia, severe neuropathy and hypoalbuminemia, has material basis in autosomal recessive inheritance of mutation in the APTX gene.
Identifier: DOID:0050754
Synonyms: adult-onset ataxia with oculomotor apraxia; AOA; AOA1; ataxia-oculomotor apraxia 1; ataxia-oculomotor apraxia syndrome; Ataxia-telangiectasia-like syndrome
Parent terms: is a autosomal recessive cerebellar ataxia; is a apraxia; is a Hypoalbuminemia
